# microautophagy

Organism: Homo sapiens
Source: Harmonizome dataset GO Biological Process Annotations 2025
Set type: biological process
Association: gene-biological process associations from curated gene annotations
Measurement: association by literature curation

The transfer of cytosolic components into the lysosomal compartment by direct invagination of the lysosomal membrane without prior sequestration into an autophagosome. The engulfing membranes fuse, resulting in the lysosomal delivery of the cargo wrapped in a single membrane derived from the invaginated lysosomal membrane. In S. cerevisiae, the vacuole is the lysosomal compartment. (Gene Ontology, GO_0016237)

Genes (21):
- ATG7 (autophagy related 7)
- ATG2B (autophagy related 2B)
- ATG9B (autophagy related 9B)
- ATG4A (autophagy related 4A cysteine peptidase)
- ATG4B (autophagy related 4B cysteine peptidase)
- ULK3 (unc-51 like kinase 3)
- SNX7 (sorting nexin 7)
- ATG5 (autophagy related 5)
- VPS4A (vacuolar protein sorting 4 homolog A)
- ULK2 (unc-51 like autophagy activating kinase 2)
- ATG16L1 (autophagy related 16 like 1)
- ATG4C (autophagy related 4C cysteine peptidase)
- ULK1 (unc-51 like autophagy activating kinase 1)
- ATG12 (autophagy related 12)
- SNX30 (sorting nexin family member 30)
- ATG13 (autophagy related 13)
- RB1CC1 (RB1 inducible coiled-coil 1)
- ZNF418 (zinc finger protein 418)
- ATG4D (autophagy related 4D cysteine peptidase)
- ATG9A (autophagy related 9A)
- ATG2A (autophagy related 2A)

Link: http://amigo.geneontology.org/amigo/term/GO:0016237
